mitotic spindle elongation (GO:0000022)
Caenorhabditis elegans, WormEnrichr library Coexpression Predicted GO Biological Process 2018

Set type: genes predicted for the term from their co-expression with genes already linked to it

Genes (51):
- tba-1 (Tubulin alpha chain)
- ani-1 (Anillin-like protein 1)
- cyk-4 (Rac GTPase-activating protein 1)
- mis-12 (uncharacterized protein)
- skp-1 (mammalian SKIP (Ski interacting protein) homolog)
- scc-1 (Sister chromatid cohesion protein 1)
- dsh-2 (DiSHevelled related)
- tam-1 (RING-type domain-containing protein)
- lem-4 (Ankyrin repeat and LEM domain-containing protein 2 homolog)
- pcn-1 (Proliferating cell nuclear antigen)
- pig-1 (Maternal embryonic leucine zipper kinase)
- brc-1 (Breast cancer type 1 susceptibility protein homolog;RING-type E3 ubiquitin transferase BRCA1)
- hcp-1 (HoloCentric chromosome binding Protein)
- lex-1 (Tat-binding homolog 7)
- ari-1.4 (Ariadne domain-containing protein;RBR-type E3 ubiquitin transferase)
- unc-59 (Septin)
- spdl-1 (Spindly-like protein spdl-1)
- lin-53 (putative histone-binding protein lin-53)
- capg-1 (Condensin complex subunit capg-1)
- mcm-4 (DNA replication licensing factor mcm-4)
- ulp-2 (Ubiquitin-like protease 2;Ubiquitin-like protease family profile domain-containing protein)
- icp-1 (Inner centromere protein ARK-binding domain-containing protein)
- mcm-7 (DNA replication licensing factor MCM7)
- swsn-2.2 (SWI/SNF chromatin-remodeling accessory subunit 2)
- phf-10 (PHD finger protein 10;PHD-type domain-containing protein)
- isw-1 (Chromatin-remodeling complex ATPase chain isw-1)
- T19H12.2 (Acidic leucine-rich nuclear phosphoprotein 32-related protein 2)
- hpl-2 (Chromobox protein homolog hpl-2)
- hcp-6 (Condensin-2 complex subunit hcp-6)
- crn-1 (Flap endonuclease 1)
- hel-1 (Spliceosome RNA helicase DDX39B homolog)
- top-2 (DNA topoisomerase 2 top-2)
- chk-1 (Serine/threonine-protein kinase chk-1)
- par-2 (RING-type domain-containing protein)
- cdl-1 (Histone RNA hairpin-binding protein)
- mcd-1 (Modifier of cell death)
- tim-1 (Protein timeless homolog)
- pola-1 (DNA polymerase)
- mat-3 (Cell division cycle protein 23 homolog)
- ung-1 (Uracil-DNA glycosylase)
- plk-1 (Serine/threonine-protein kinase plk-1)
- lin-54 (CRC domain-containing protein;Protein lin-54)
- hcp-4 (HoloCentric chromosome binding Protein)
- ced-9 (Apoptosis regulator ced-9)
- cdt-1 (CDT1 Geminin-binding domain-containing protein)
- pbrm-1 (Bromo domain-containing protein;HMG box domain-containing protein)
- mcm-10 (Protein MCM10 homolog)
- gfl-1 (YEATS domain-containing protein)
- efl-1 (E2F/DP family winged-helix DNA-binding domain-containing protein)
- dscc-1 (Sister chromatid cohesion protein DCC1)
- kle-2 (Condensin-2 complex subunit kle-2)
